# NAC3 (AT3G15500)

Organism: Arabidopsis thaliana
Source: AGRIS AtRegNet

Confirmed direct targets, activated, PMID 15319476 (1):
ERD1
